GO term: sterol transfer activity
Species: Macaca mulatta
Database: Gene Ontology annotations
Description: Removes a sterol from a membrane or a monolayer lipid particle, transports it through the aqueous phase while protected in a hydrophobic pocket, and brings it to an acceptor membrane or lipid particle.
Identifier: GO:0120015
Synonyms: sterol carrier activity
Parent terms: is a lipid transfer activity
Child terms with annotated genes: cholesterol transfer activity (24)
Aspect: molecular function
Evidence codes: IEA electronic annotation

Genes annotated directly: enables, IEA (7):
ARV1 OSBP OSBPL1A OSBPL2 OSBPL3 OSBPL6 OSBPL7

Further genes annotated to more specific terms (24):
- ABCA1 (ATP binding cassette subfamily A member 1)
- ABCG1 (ATP binding cassette subfamily G member 1)
- ABCG5 (ATP binding cassette subfamily G member 5)
- ABCG8 (ATP binding cassette subfamily G member 8)
- APOA1 (apolipoprotein A1)
- APOA2 (apolipoprotein A2)
- APOA4 (apolipoprotein A4)
- APOA5 (apolipoprotein A5)
- APOB (apolipoprotein B)
- APOE (apolipoprotein E)
- CETP (cholesteryl ester transfer protein)
- GRAMD1A (GRAM domain containing 1A)
- GRAMD1B (GRAM domain containing 1B)
- GRAMD1C (GRAM domain containing 1C)
- MTTP (microsomal triglyceride transfer protein)
- NPC1 (NPC intracellular cholesterol transporter 1)
- NPC2 (NPC intracellular cholesterol transporter 2)
- PLTP (phospholipid transfer protein)
- STAR (steroidogenic acute regulatory protein)
- STARD3 (StAR related lipid transfer domain containing 3)
- STARD3NL (STARD3 N-terminal like)
- STARD4 (StAR related lipid transfer domain containing 4)
- STARD5 (StAR related lipid transfer domain containing 5)
- TSPO (translocator protein)
